Organism: Homo sapiens
Source: Enrichr library HuBMAP ASCTplusB augmented 2022
Set type: marker genes of a cell type
Resource: https://hubmapconsortium.github.io/ccf-asct-reporter/

Genes (106):
TRBV5-1, TRBV21-1, TENM1, TRBV12-5, CD38, OLFM2, ANKRD36BP2, EPHX2, STMN3, CD8B, IL2RG, JAML, GIMAP7, TRBV7-6, TMEM71, ITK, TRAV18, FAM169A, TRBV5-8, TRBV14, LCK, KRT17P1, CD28, CD7, ITM2A,
TRBV5-4, CAMK4, CCR9, PLXDC1, TRBV27, CD27, IL21R, TRBV15, TRAV29DV5, TRBV7-9, PLCH1, LEF1, SATB1, ZAP70, HKDC1, TRBV12-3, HRH2, ANTXRLP1, TRBV7-2, CD247, BIN2, ANAPC1P1, CALN1, PXYLP1, LAT,
DGKA, UBASH3A, AQP3, CLIP4, ADGRE1, TRBV23-1, GRAP2, TRBV6-1, CD96, TOX, IL16, ICOS, PITPNC1, TRAC, TESPA1, TRBV29-1, NUCB2, IL7R, TRBV6-5, LCP2, TRBV13, C5orf58, TRBV2, TRDV1, RETREG1,
FYB1, TRBV9, THEMIS, CD3G, TRBV5-6, TRBV20-1, PRKCH, LRRN1, TRAT1, TRAV22, TRBV7-3, CD8A, RASGRP1, GIMAP6, TCF7, MAL, TMIGD2, CD3D, SLA, VIPR2, TRBV12-4, SEPTIN1, IKZF2, PTPN7, CD5,
IPCEF1, FAAH2, TNFSF8, CD3E, SH2D2A, CD2

Set: CD8aa(I) thymocyte - Thoracic Thymus
